microRNA set: negative regulation of protein acetylation (GO:1901984)
Species: Mus musculus
Database: miEAA, GO Annotations indirect mature

microRNAs (27):
mmu-miR-669c-3p, mmu-miR-466o-3p, mmu-miR-29b-3p, mmu-miR-466q, mmu-miR-146b-5p, mmu-miR-205-5p, mmu-miR-195a-5p, mmu-miR-1192, mmu-miR-199a-5p, mmu-miR-329-3p, mmu-miR-466f-3p, mmu-miR-709, mmu-miR-495-3p, mmu-miR-467f, mmu-miR-200a-3p, mmu-miR-34a-5p, mmu-miR-155-5p, mmu-miR-7b-5p, mmu-miR-344-3p, mmu-miR-9-5p, mmu-miR-669f-3p, mmu-miR-217-5p, mmu-miR-204-5p, mmu-miR-22-3p, mmu-miR-466m-3p,
mmu-miR-362-3p, mmu-miR-138-5p
